Organism: Homo sapiens
Source: Probes & Drugs

Targets (21):
- ABL1 (ABL proto-oncogene 1, non-receptor tyrosine kinase): biochemical pActivity 5.5
- ACVR1B (activin A receptor type 1B): biochemical pActivity 5.62
- BMPR1B (bone morphogenetic protein receptor type 1B): biochemical pActivity 5.75
- BRAF (B-Raf proto-oncogene, serine/threonine kinase): biochemical pActivity 9.89; cellular pActivity 7.23
- CIT (citron rho-interacting serine/threonine kinase): biochemical pActivity 5.46
- CSNK1D (casein kinase 1 delta): biochemical pActivity 5.85
- CSNK1E (casein kinase 1 epsilon): biochemical pActivity 6.89
- ERBB3 (erb-b2 receptor tyrosine kinase 3): biochemical pActivity 5.64
- JAK1 (Janus kinase 1): biochemical pActivity 5.11
- MAP2K5 (mitogen-activated protein kinase kinase 5): biochemical pActivity 5.29
- MAP3K19 (mitogen-activated protein kinase kinase kinase 19): biochemical pActivity 6.04
- MAP4K4 (mitogen-activated protein kinase kinase kinase kinase 4): biochemical pActivity 5.64
- MAPK10 (mitogen-activated protein kinase 10): biochemical pActivity 5.6
- MINK1 (misshapen like kinase 1): biochemical pActivity 6.0
- RAF1 (Raf-1 proto-oncogene, serine/threonine kinase): biochemical pActivity 8.18
- RIOK2 (RIO kinase 2): biochemical pActivity 5.92
- RIPK2 (receptor interacting serine/threonine kinase 2): biochemical pActivity 5.6
- SLK (STE20 like kinase): biochemical pActivity 5.89
- STK10 (serine/threonine kinase 10): biochemical pActivity 5.89
- TGFBR1 (transforming growth factor beta receptor 1): biochemical pActivity 5.31
- TNIK (TRAF2 and NCK interacting kinase): biochemical pActivity 5.64

Compound: GDC-0879
